Skin_Alonso07_187genes
Homo sapiens, GeneSigDB

Table 2. Functional categories of differentially expressed genes

Tissue: Skin
Study organism: Human
Platform: Custom cDNA Array
Source paper: PMID 17409456, Table21

Genes (166):
ACADM ACKR2 ACSL3 ADK ADSL AKAP13 AKR7A2 ALDH1A2 ANLN ANXA5 APEX1 APLP2 ARID5B ASH2L ATP5MGL ATP6V0B ATP6V0D1 BCCIP BCL2L10 BZW1 CA9 CASP5 CAV1 CBFB CCT5
CCT6A CD63 CDC5L CDH10 CDH2 CDKN1A CDYL CGA CKS1B CLIC4 COX6B1 COX8A CTSB CX3CR1 CXCL12 CYC1 CYP19A1 CYP7B1 DAD1 DCK DSG2 DUSP12 EDN2 EDNRB EIF5
ELOC EMP1 ENC1 ENO1 EPS15 FAIM FGG FZD1 GABARAP GGH GIMAP6 GLO1 GNG12 GPR153 GRB2 GSTA4 GTF2H2 H3C4 H4C2 H4C3 HIBADH HMMR HSPA8 IDE IDS
IFITM2 IGFBP1 IL33R ITGAV KIF11 KIT KLF10 KRT8 LAMTOR5 LIPA LRPAP1 LUM MAGEA6 MAL MAP4K3 MAPRE1 MDH1 MFAP1 MMP2 MRPL15 MRPL37 MRPS10 MYB NCOA4 NDUFAB1
NDUFB11 NDUFB3 NELFE NME2 NPC2 OLIG2 OSBP PAICS PAPPA PCDH9 PDE5A PFKM PFN1 PMM1 PMP22 POLR3K PPP1R3C PPP1R8 PPP2CB PPP2R5C PRDX5 PRKAR1A PRKCA RAB1A RABAC1
RAN RBM4 REST RPL10A RPL35A RRAGA S100A10 SCD SDCBP SECISBP2 SELENOP SEMA3B SERPINA3 SET SHB SLC25A17 SLC30A6 SLC39A1 SMARCA1 SPA17 SPARC SPRY2 SRI STK24 TCEAL9
TGFBR2 TIMM10 TOB2 TP53I3 TUBB3 TXK TXNRD1 UBE2D2 UBL5 VBP1 VDAC1 VKORC1 WEE1 WNT2 XRCC5 YWHAQ
